GO term: translational termination
Species: Xenopus laevis
Database: Gene Ontology annotations
Description: The process resulting in the release of a polypeptide chain from the ribosome, usually in response to a termination codon (UAA, UAG, or UGA in the universal genetic code).
Identifier: GO:0006415
Synonyms: translation termination; translational complex disassembly
Parent terms: is a protein-containing complex disassembly; part of translation
Child terms with annotated genes: mitochondrial translational termination (2)
Aspect: biological process
Evidence codes: IEA electronic annotation

Genes annotated directly: acts upstream of or within, IEA (6):
mrpl58.S, mtrf1.S, etf1.S, mtrf1l.L, mrpl58.L, mtrfr.L
